Klebsiella aerogenes: curated Gene Ontology annotations
Source: UniProt-GOA
Evidence codes: EXP inferred from experiment; IDA direct assay; IPI physical interaction; ISS sequence or structural similarity

ITPase activity (molecular function, GO:0103023)
- P39430 (Inosine/xanthosine triphosphatase): enables, ISS

NAD binding (molecular function, GO:0051287)
- gap (Glyceraldehyde-3-phosphate dehydrogenase): enables, ISS

aminodeoxychorismate synthase activity (molecular function, GO:0046820)
- pabA (Aminodeoxychorismate synthase component 2): enables, ISS
- pabB (Aminodeoxychorismate synthase component 1): enables, ISS

beta-lactamase activity (molecular function, GO:0008800)
- blaCMY-10 (Beta-lactamase CMY-10): enables, EXP PMID:16677302; enables, EXP PMID:28242658

formimidoylglutamase activity (molecular function, GO:0050415)
- hutG (Formimidoylglutamase): enables, ISS

glyceraldehyde-3-phosphate dehydrogenase (NAD+) (phosphorylating) activity (molecular function, GO:0004365)
- gap: enables, ISS

glycerophosphodiester phosphodiesterase activity (molecular function, GO:0008889)
- gpdQ (Glycerophosphodiester phosphodiesterase GpdQ): enables, EXP PMID:14711669

magnesium ion binding (molecular function, GO:0000287)
- pabB: enables, ISS

primary methylamine oxidase activity (molecular function, GO:0008131)
- maoA (Primary amine oxidase): enables, ISS

protein binding (molecular function, GO:0005515)
- ureC (Urease subunit alpha): enables, IPI with UniProtKB:P18316 PMID:10555581; enables, IPI with UniProtKB:P18316 PMID:10913264; enables, IPI with UniProtKB:P18316 PMID:23582331
- ureF (Urease accessory protein UreF): enables, IPI with UniProtKB:Q09063 PMID:20207756
- ureD (Urease accessory protein UreD): enables, IPI with UniProtKB:P18318 PMID:20207756; enables, IPI with UniProtKB:P18319 PMID:20207756
- ureG (Urease accessory protein UreG): enables, IPI with UniProtKB:Q09063 PMID:20207756
- ureA (Urease subunit gamma): enables, IPI with UniProtKB:P18314 PMID:10555581; enables, IPI with UniProtKB:P18314 PMID:10913264; enables, IPI with UniProtKB:P18314 PMID:23582331

ribonucleoside triphosphate phosphatase activity (molecular function, GO:0017111)
- P39430: enables, ISS

uridine phosphorylase activity (molecular function, GO:0004850)
- udp (Uridine phosphorylase): enables, ISS

cytoplasm (cellular component, GO:0005737)
- udp: located in, ISS
- atsB (Serine-type anaerobic sulfatase-maturating enzyme): located in, ISS

periplasmic space (cellular component, GO:0042597)
- malE (Maltose/maltodextrin-binding periplasmic protein): located in, ISS

plasma membrane (cellular component, GO:0005886)
- melB (Melibiose permease): located in, ISS
- malF (Maltose/maltodextrin transport system permease protein MalF): located in, ISS
- malG (Maltose/maltodextrin transport system permease protein MalG): located in, ISS

response to antibiotic (biological process, GO:0046677)
- aacA7 (Aminoglycoside N(6')-acetyltransferase type 1): involved in, IDA PMID:7793874

tetrahydrofolate biosynthetic process (biological process, GO:0046654)
- pabA: involved in, ISS
- pabB: involved in, ISS
